Organism: Homo sapiens
Source: Harmonizome dataset DisGeNET Gene-Disease Associations
Set type: disease
Association: gene-disease associations curated from genetic association studies
Measurement: genetic association by data aggregation from genome-wide association and other genetic association studies

Genes (36):
DOK7, F11R, IL2RA, CD2AP, SOX2, ACHE, RELA, TNF, CHRND, SYT1, HSPA5, PTEN, GMPPB, WNK1, CD274, DPAGT1, SOX1, IL10, CEACAM6, CHAT, EIF3K, GORASP1, CACNA1A, CEACAM4, PREPL,
ISG20, COL13A1, RBM45, ICAM1, HLA-DRB1, PLEC, SYT2, CXCL8, DAP, SLC18A3, IL1B

Gene list: Lambert-Eaton Myasthenic Syndrome
A neuromuscular junction disease that results from an abnormality of acetylcholine (ACh) release at the neuromuscular junction. It results from an autoimmune attack against voltage-gated calcium channels (VGCC) on the presynaptic motor nerve terminal. (Human Disease Ontology, DOID_0050214)
Link: https://www.disgenet.org/browser/0/1/0/C0022972
